Organism: Rattus norvegicus
Source: miEAA, miRBase Seed family mature

microRNAs (1):
rno-miR-423-3p

microRNA set: GCUCGGU
